Organism: Mus musculus
Source: Enrichr library MGI Mammalian Phenotype 2017
Set type: genes associated with a phenotype

Genes (11):
- Bmper (BMP-binding endothelial regulator)
- Dym (dymeclin)
- Fgfr3 (fibroblast growth factor receptor 3)
- Hdac2 (histone deacetylase 2)
- Irf6 (interferon regulatory factor 6)
- Ggt1 (gamma-glutamyltransferase 1)
- Phex (phosphate regulating endopeptidase homolog, X-linked)
- Pofut1 (protein O-fucosyltransferase 1)
- Prkg2 (protein kinase, cGMP-dependent, type II)
- Rps6ka3 (ribosomal protein S6 kinase A3)
- Wnt5a (WNT family member 5A)

Set: MP:0004610 small vertebrae
